Disease: retinal vasculitis
Species: Homo sapiens
Database: Rat Genome Database disease ontology annotations
Description: A vasculitis that is characterized by inflammation of the vascular branches of the retinal artery and has symptom painless decrease of visual acuity, visual floaters, dark spot in vision, decreased ability to distinguish colors, and distortion of images such as linear images.
Identifier: DOID:11563
Parent terms: is a retinal vascular disease; is a vasculitis
Child terms with annotated genes: Eales Disease (5)
Evidence codes: IAGP association of genotype and phenotype; ISO sequence orthology

Genes annotated directly (4):
- AGT (angiotensinogen): ISO PMID:19834028
- CX3CR1 (C-X3-C motif chemokine receptor 1): IAGP PMID:16799040
- HLA-B (major histocompatibility complex, class I, B): IAGP PMID:12608042
- IL6 (interleukin 6): ISO PMID:19834028

Further genes annotated to more specific terms (3):
IL10 IL1B TNF
